Organism: Homo sapiens
Source: Harmonizome dataset GO Molecular Function Annotations 2015
Set type: molecular function

Genes (39):
- DDX18 (DEAD-box helicase 18)
- DDX20 (DEAD-box helicase 20)
- DHX38 (DEAH-box helicase 38)
- DHX30 (DExH-box helicase 30)
- DDX17 (DEAD-box helicase 17)
- HELB (DNA helicase B)
- UPF1 (UPF1 RNA helicase and ATPase)
- DDX39B (DExD-box helicase 39B)
- DHX34 (DExH-box helicase 34)
- YTHDC2 (YTH N6-methyladenosine RNA binding protein C2)
- DHX15 (DEAH-box helicase 15)
- DHX32 (DEAH-box helicase 32 (putative))
- MOV10L1 (Mov10 like RNA helicase 1)
- DHX33 (DEAH-box helicase 33)
- DDX56 (DEAD-box helicase 56)
- SKIC2 (SKI2 subunit of superkiller complex)
- SUPV3L1 (Suv3 like RNA helicase)
- DHX35 (DEAH-box helicase 35)
- DDX25 (DEAD-box helicase 25)
- DDX54 (DEAD-box helicase 54)
- DDX3X (DEAD-box helicase 3 X-linked)
- DDX5 (DEAD-box helicase 5)
- DDX23 (DEAD-box helicase 23)
- DDX21 (DExD-box helicase 21)
- G3BP1 (G3BP stress granule assembly factor 1)
- DHX29 (DExH-box helicase 29)
- DQX1 (DEAQ-box RNA dependent ATPase 1)
- DDX43 (DEAD-box helicase 43)
- EIF4A3 (eukaryotic translation initiation factor 4A3)
- DHX9 (DExH-box helicase 9)
- SNRNP200 (small nuclear ribonucleoprotein U5 subunit 200)
- DHX40 (DEAH-box helicase 40)
- DHX57 (DExH-box helicase 57)
- IGHMBP2 (immunoglobulin mu DNA binding protein 2)
- DHX36 (DEAH-box helicase 36)
- DHX16 (DEAH-box helicase 16)
- TDRD9 (tudor domain containing 9)
- DHX37 (DEAH-box helicase 37)
- DHX8 (DEAH-box helicase 8)

Set: rna-dependent atpase activity
Catalysis of the reaction: ATP + H2O = ADP + phosphate; this reaction requires the presence of RNA, and it drives another reaction. (Gene Ontology, GO_0008186)
Link: http://amigo.geneontology.org/amigo/term/GO:0008186
